Curated Gene Ontology annotations of one organism
Evidence codes: EXP inferred from experiment; IC inferred by curator; IDA direct assay; IEP expression pattern; IMP mutant phenotype; IPI physical interaction; ISS sequence or structural similarity; TAS traceable author statement

chloroplast (cellular component, GO:0009507)
- rci-1 (Lipoxygenase): part of, IDA PMID:10998053

mitochondrion (cellular component, GO:0005739)
- nad3 (NADH-ubiquinone oxidoreductase chain 3): located in, IC PMID:12520024
- ATPA (ATP synthase subunit alpha, mitochondrial): located in, IC PMID:12520024
- atp6 (ATP synthase subunit a): located in, IC PMID:12520024; located in, ISS PMID:2148966
- Q7GIL5 (NADH dehydrogenase subunit 5 C-terminal domain-containing protein): located in, IC PMID:12520024
- urf-rmc (F-ATPase protein 6): located in, IC PMID:12520024; located in, IMP PMID:2148966; located in, ISS PMID:2148966
- RPL2 (Large ribosomal subunit protein uL2m): located in, IC PMID:12520024
- rps4 (RNA-binding S4 domain-containing protein): located in, IC PMID:12520024; located in, ISS PMID:9645425

nucleus (cellular component, GO:0005634)
- Plw-OSB2 (BHLH domain-containing protein): located in, IC PMID:16896230
- rau1 (BHLH domain-containing protein): located in, IC PMID:16896230
- Q9FRZ6 (B box-type domain-containing protein): located in, ISS PMID:11148291
- Hd1 (Heading day 1): located in, ISS PMID:11148291
- lip19 (BZIP domain-containing protein): located in, IDA PMID:16051676

plastid (cellular component, GO:0009536)
- psbH (Photosystem II reaction center protein H): located in, IC PMID:12520024
- rbcL (Ribulose bisphosphate carboxylase large chain): located in, IC PMID:12520024; located in, ISS PMID:2770692
- ndhA (NAD(P)H-quinone oxidoreductase subunit 1, chloroplastic): located in, IC PMID:12520024
- Q2F6K7 (ORF100): located in, IC PMID:12520024
- petG (Cytochrome b6-f complex subunit 5): located in, IC PMID:12520024
- rpoB (DNA-directed RNA polymerase subunit beta): located in, IC PMID:12520024
- rbcS (Multifunctional fusion protein): located in, IC PMID:12520024; located in, ISS PMID:2770692
- ycf76-A (Uncharacterized protein ycf76): located in, IC PMID:12520024
- petN (Cytochrome b6-f complex subunit 8): located in, IC PMID:12520024
- rpl16 (Large ribosomal subunit protein uL16c): located in, IC PMID:12520024
- petL (Cytochrome b6-f complex subunit 6): located in, IC PMID:12520024
- rpl2-A (Large ribosomal subunit protein uL2cz/uL2cy): located in, IC PMID:12520024
- psbC (Photosystem II CP43 reaction center protein): located in, IC PMID:12520024
- ndhE (NAD(P)H-quinone oxidoreductase subunit 4L, chloroplastic): located in, IC PMID:12520024
- rps14 (Small ribosomal subunit protein uS14c): located in, IC PMID:12520024
- rps7-A (Small ribosomal subunit protein uS7cz/uS7cy): located in, IC PMID:12520024
- atpH (ATP synthase subunit c, chloroplastic): located in, IC PMID:12520024
- rpoC2 (DNA-directed RNA polymerase subunit beta''): located in, IC PMID:12520024
- ycf3 (Photosystem I assembly protein Ycf3): located in, IC PMID:12520024
- ndhG (NAD(P)H-quinone oxidoreductase subunit 6, chloroplastic): located in, IC PMID:12520024
- GPAT (Phospholipid/glycerol acyltransferase domain-containing protein): located in, IC PMID:12520024; located in, ISS PMID:2770692
- ccsA (Cytochrome c biogenesis protein CcsA): located in, IC PMID:12520024
- psbB (Photosystem II CP47 reaction center protein): located in, IC PMID:12520024
- atpF (ATP synthase subunit b, chloroplastic): located in, IC PMID:12520024
- petA (Cytochrome f): located in, IC PMID:12520024
- psbF (Cytochrome b559 subunit beta): located in, IC PMID:12520024
- gpat (Phospholipid/glycerol acyltransferase domain-containing protein): located in, IC PMID:12520024; located in, ISS PMID:2770692
- psbL (Photosystem II reaction center protein L): located in, IC PMID:12520024
- atpB (ATP synthase subunit beta, chloroplastic): located in, IC PMID:12520024
- ndhF (NAD(P)H-quinone oxidoreductase subunit 5, chloroplastic): located in, IC PMID:12520024
- rps8 (Small ribosomal subunit protein uS8c): located in, IC PMID:12520024
- petB (Cytochrome b6): located in, IC PMID:12520024
- rps15-A (Small ribosomal subunit protein uS15c): located in, IC PMID:12520024
- matK (Maturase K): located in, IC PMID:12520024; located in, ISS PMID:2770692
- rps16 (Small ribosomal subunit protein bS16c): located in, IC PMID:12520024
- atpA (ATP synthase subunit alpha, chloroplastic): located in, IC PMID:12520024
- rps4: located in, IC PMID:12520024
- psbT (Photosystem II reaction center protein T): located in, IC PMID:12520024
- psaC (Photosystem I iron-sulfur center): located in, IC PMID:12520024
- psbA (Photosystem II protein D1): located in, IC PMID:12520024
- rps11 (Small ribosomal subunit protein uS11c): located in, IC PMID:12520024
- rpl32 (Large ribosomal subunit protein bL32c): located in, IC PMID:12520024
- psbJ (Photosystem II reaction center protein J): located in, IC PMID:12520024
- rpoC1 (DNA-directed RNA polymerase subunit beta'): located in, IC PMID:12520024
- psbN (Protein PsbN): located in, IC PMID:12520024
- psbE (Cytochrome b559 subunit alpha): located in, IC PMID:12520024
- ycf4 (Photosystem I assembly protein Ycf4): located in, IC PMID:12520024
- ORF100: located in, IC PMID:12520024
- psaA (Photosystem I P700 chlorophyll a apoprotein A1): located in, IC PMID:12520024
- rpl20 (Large ribosomal subunit protein bL20c): located in, IC PMID:12520024
- ndhJ (NAD(P)H-quinone oxidoreductase subunit J, chloroplastic): located in, IC PMID:12520024
- rpl33 (Large ribosomal subunit protein bL33c): located in, IC PMID:12520024
- clpP (ATP-dependent Clp protease proteolytic subunit): located in, IC PMID:12520024
- psbM (Photosystem II reaction center protein M): located in, IC PMID:12520024
- accD (Putative acetyl-coenzyme A carboxylase carboxyl transferase subunit beta-like protein): located in, IC PMID:12520024
- psaJ (Photosystem I reaction center subunit IX): located in, IC PMID:12520024
- rps2 (Small ribosomal subunit protein uS2c): located in, IC PMID:12520024
- psaB (Photosystem I P700 chlorophyll a apoprotein A2): located in, IC PMID:12520024
- ycf73-A (Uncharacterized protein ycf73): located in, IC PMID:12520024
- ndhI (NAD(P)H-quinone oxidoreductase subunit I, chloroplastic): located in, IC PMID:12520024
- infA (Translation initiation factor IF-1, chloroplastic): located in, IC PMID:12520024
- atpE (ATP synthase epsilon chain, chloroplastic): located in, IC PMID:12520024
- atpI (ATP synthase subunit a, chloroplastic): located in, IC PMID:12520024
- psbD (Photosystem II D2 protein): located in, IC PMID:12520024
- rpl22 (Large ribosomal subunit protein uL22c): located in, IC PMID:12520024
- rps19-A (Small ribosomal subunit protein uS19c): located in, IC PMID:12520024
- psbK (Photosystem II reaction center protein K): located in, IC PMID:12520024
- ndhK (NAD(P)H-quinone oxidoreductase subunit K, chloroplastic): located in, IC PMID:12520024
- cemA (Potassium/proton antiporter CemA): located in, IC PMID:12520024
- ndhD (NAD(P)H-quinone oxidoreductase chain 4, chloroplastic): located in, IC PMID:12520024
- rpoA (DNA-directed RNA polymerase subunit alpha): located in, IC PMID:12520024
- ycf70 (Uncharacterized protein ycf70): located in, IC PMID:12520024
- rps3 (Small ribosomal subunit protein uS3c): located in, IC PMID:12520024
- rps12-A (Small ribosomal subunit protein uS12cz/uS12cy): located in, IC PMID:12520024
- psbZ (Photosystem II reaction center protein Z): located in, IC PMID:12520024
- ycf72-1 (Uncharacterized protein ycf72): located in, IC PMID:12520024
- petD (Cytochrome b6-f complex subunit 4): located in, IC PMID:12520024
- ndhC (NAD(P)H-quinone oxidoreductase subunit 3, chloroplastic): located in, IC PMID:12520024
- psaI (Photosystem I reaction center subunit VIII): located in, IC PMID:12520024
- rpl36 (Large ribosomal subunit protein bL36c): located in, IC PMID:12520024
- psbI (Photosystem II reaction center protein I): located in, IC PMID:12520024
- ndhH (NAD(P)H-quinone oxidoreductase subunit H, chloroplastic): located in, IC PMID:12520024
- ycf68-1 (Uncharacterized protein ycf68): located in, IC PMID:12520024
- rpl14 (Large ribosomal subunit protein uL14c): located in, IC PMID:12520024
- rps18 (Small ribosomal subunit protein bS18c): located in, IC PMID:12520024
- rpl23-A (Large ribosomal subunit protein uL23cz/uL23cy): located in, IC PMID:12520024

DNA repair (biological process, GO:0006281)
- RAD51C (DNA repair protein RAD51 homolog 3): involved in, IMP PMID:22859673

defense response (biological process, GO:0006952)
- Pi-ta (Pi-ta protein): involved in, IMP PMID:11090207

defense response to bacterium (biological process, GO:0042742)
- O24435 (non-specific serine/threonine protein kinase): involved in, IMP PMID:8525370; involved in, IMP PMID:17172358

female meiotic nuclear division (biological process, GO:0007143)
- RAD51C: involved in, IMP PMID:22859673

inflorescence development (biological process, GO:0010229)
- Fdr2 (Cen-like protein FDR2): involved in, IMP PMID:12148532

jasmonic acid biosynthetic process (biological process, GO:0009695)
- rci-1: NOT involved in, TAS PMID:17005920

long-day photoperiodism (biological process, GO:0048571)
- Q9FRZ6: involved in, IEP PMID:11148291
- Hd1: involved in, IEP PMID:11148291

male meiosis I (biological process, GO:0007141)
- RAD51C: involved in, IMP PMID:22859673

positive regulation of gene expression (biological process, GO:0010628)
- rci-1: involved in, TAS PMID:17005920

regulation of DNA-templated transcription (biological process, GO:0006355)
- Plw-OSB2: involved in, IC PMID:16896230
- rau1: involved in, IC PMID:16896230

regulation of timing of transition from vegetative to reproductive phase (biological process, GO:0048510)
- Fdr2: involved in, IMP PMID:12148532

response to brassinosteroid (biological process, GO:0009741)
- OsBLE1 (BLE1 protein): involved in, IEP PMID:15061077

short-day photoperiodism (biological process, GO:0048572)
- Q9FRZ6: involved in, IEP PMID:11148291
- Hd1: involved in, IEP PMID:11148291

3'(2'),5'-bisphosphate nucleotidase activity (molecular function, GO:0008441)
- RHL (3'(2'),5'-bisphosphate nucleotidase): enables, EXP PMID:7493934

DNA binding (molecular function, GO:0003677)
- Q9FRZ6: enables, ISS PMID:11148291
- Hd1: enables, ISS PMID:11148291

DNA-binding transcription factor activity (molecular function, GO:0003700)
- ebp-89 (AP2/ERF domain-containing protein): enables, ISS PMID:16436304
- Q9FRZ6: enables, ISS PMID:11148291
- Hd1: enables, ISS PMID:11148291

RNA binding (molecular function, GO:0003723)
- Q940D3 (RNase S-like protein): enables, ISS PMID:16636480

linoleate 13S-lipoxygenase activity (molecular function, GO:0016165)
- rci-1: enables, IDA PMID:10998053

phosphatidylethanolamine binding (molecular function, GO:0008429)
- Fdr1 (Cen-like protein FDR1): enables, ISS PMID:12148532
- Fdr2: enables, ISS PMID:12148532

protein binding (molecular function, GO:0005515)
- DrAp1 (Transcription factor CBF/NF-Y/archaeal histone domain-containing protein): enables, IPI with UniProtKB:Q8W0W9 PMID:11826307
- GOX ((S)-2-hydroxy-acid oxidase): enables, IPI with UniProtKB:Q85449 PMID:17174956
- Xa21 (Receptor kinase-like protein Xa21): enables, IPI with UniProtKB:Q84T94 PMID:18817453; enables, IPI with UniProtKB:Q65XV2 PMID:17172358
- O24435: enables, IPI with GR_protein:O24435 PMID:17172358
- Dr1 (Transcription factor CBF/NF-Y/archaeal histone domain-containing protein): enables, IPI with UniProtKB:Q8W0W7 PMID:11826307

protein kinase activity (molecular function, GO:0004672)
- O24435: enables, IDA PMID:17172358

transcription cis-regulatory region binding (molecular function, GO:0000976)
- Oryza sativa bZIP protein 8 (BZIP domain-containing protein): enables, IDA PMID:8820608

zinc ion binding (molecular function, GO:0008270)
- Q9FRZ6: enables, ISS PMID:11148291
- Hd1: enables, ISS PMID:11148291

Organism: Oryza sativa
